Organism: Homo sapiens
Source: Harmonizome dataset InterPro Predicted Protein Domain Annotations
Set type: protein domain
Association: protein-protein domain associations by sequence similarity to domain signatures
Measurement: association by computational motif search

Genes (49):
- CLDN20 (claudin 20)
- EMP2 (epithelial membrane protein 2)
- EMP1 (epithelial membrane protein 1)
- TMEM47 (transmembrane protein 47)
- CLDND2 (claudin domain containing 2)
- CLDN16 (claudin 16)
- CLRN2 (clarin 2)
- CACNG8 (calcium voltage-gated channel auxiliary subunit gamma 8)
- CACNG4 (calcium voltage-gated channel auxiliary subunit gamma 4)
- CACNG1 (calcium voltage-gated channel auxiliary subunit gamma 1)
- CLDN6 (claudin 6)
- CLDN14 (claudin 14)
- CLDN3 (claudin 3)
- CLDN7 (claudin 7)
- CLDN25 (claudin 25)
- CLDN22 (claudin 22)
- CACNG2 (calcium voltage-gated channel auxiliary subunit gamma 2)
- CACNG7 (calcium voltage-gated channel auxiliary subunit gamma 7)
- CLDN9 (claudin 9)
- CLDN11 (claudin 11)
- TMEM225 (transmembrane protein 225)
- TMEM178A (transmembrane protein 178A)
- TMEM235 (transmembrane protein 235)
- EMP3 (epithelial membrane protein 3 (MAM blood group))
- CLRN1 (clarin 1)
- PERP (p53 apoptosis effector related to PMP22)
- CLDN24 (claudin 24)
- CLDN23 (claudin 23)
- CLDN15 (claudin 15)
- CLDND1 (claudin domain containing 1)
- CLDN2 (claudin 2)
- CLRN3 (clarin 3)
- CACNG6 (calcium voltage-gated channel auxiliary subunit gamma 6)
- CLDN5 (claudin 5)
- CLDN1 (claudin 1)
- TMEM178B (transmembrane protein 178B)
- LIM2 (lens intrinsic membrane protein 2)
- PMP22 (peripheral myelin protein 22)
- CLDN19 (claudin 19)
- CLDN8 (claudin 8)
- CLDN17 (claudin 17)
- CLDN10 (claudin 10)
- CLDN18 (claudin 18)
- CACNG3 (calcium voltage-gated channel auxiliary subunit gamma 3)
- NKG7 (natural killer cell granule protein 7)
- CLDN4 (claudin 4)
- TMEM182 (transmembrane protein 182)
- CACNG5 (calcium voltage-gated channel auxiliary subunit gamma 5)
- TMEM114 (transmembrane protein 114)

Set: PMP-22/EMP/MP20/Claudin superfamily
Link: https://www.ebi.ac.uk/interpro/entry/IPR004031
